Compound: PD183136
Species: Homo sapiens
Database: Probes & Drugs

Targets (11):
- HDAC8 (histone deacetylase 8): biochemical pActivity 6.68; cellular pActivity 6.96
- HDAC9 (histone deacetylase 9): biochemical pActivity 6.68; cellular pActivity 6.96
- HDAC11 (histone deacetylase 11): biochemical pActivity 6.68; cellular pActivity 6.96
- HDAC4 (histone deacetylase 4): biochemical pActivity 6.68; cellular pActivity 6.96
- HDAC3 (histone deacetylase 3): biochemical pActivity 6.68; cellular pActivity 6.96
- HDAC5 (histone deacetylase 5): biochemical pActivity 6.68; cellular pActivity 6.96
- HDAC2 (histone deacetylase 2): biochemical pActivity 6.68; cellular pActivity 6.96
- HDAC10 (histone deacetylase 10): biochemical pActivity 6.68; cellular pActivity 6.96
- HDAC1 (histone deacetylase 1): biochemical pActivity 6.68; cellular pActivity 6.96
- HDAC6 (histone deacetylase 6): biochemical pActivity 6.68; cellular pActivity 6.96
- HDAC7 (histone deacetylase 7): biochemical pActivity 6.68; cellular pActivity 6.96
